Organism: Homo sapiens
Source: ChEA3 tissue library, urinary
Content: genes co-expressed with the factor in samples of this tissue

Co-expressed genes (300):
PPP1R9B, ZSWIM8, NEURL4, AC018735.1, NAA60, BAHD1, TSSK2, RP11-106M3.2, CSPG4P13, RAB3A, TRIOBP, RP11-574E24.3, CTD-2666L21.1, CTC-250P20.2, AC213203.1, ABHD16A, E2F4, PDPK1, R3HDM2, RP11-727A23.1, RP11-123K3.4, BEND3P3, MGAM2, RP11-756A22.7, AP002884.2,
HNRNPA1P62, VPS11, SYNJ2BP-COX16, AC130709.1, BMS1P21, RP11-369J21.13, RP11-508N22.9, WASHC2FP, RP4-614O4.11, ZBTB45, BMS1P12, MED28P7, ZBTB45P1, RIOX1, SIGLEC22P, PINK1, CTD-2285G11.1, AC090958.5, C14orf180, ZBTB32, BMS1P7, LGALS9DP, RP11-193F5.4, PGBD4P3, RP11-236F9.2,
C6orf47, RPL23AP51, STRIP1, FAM187B2P, CTD-2313N18.7, RP5-937E21.8, RP11-885B4.2, PPP1R2P1, PFN1P3, RP11-274B21.12, H3P4, MIPEPP3, RP11-77K12.5, ENPP7P1, MRPL35P3, CHRM1, RP11-403I13.9, DEFB109D, MICE, TSSK1B, YTHDF3, ANTXRLP1, RP11-505K9.4, OR2A1, RP11-402G3.3,
FBP2, RP11-382B18.5, PDPK2P, RPL13AP7, SPTLC1P1, RP11-474N8.9, RP11-407P15.1, OR52V1P, RP11-403P17.5, RP11-23J9.7, RP11-17M15.2, TRGV1, RAB40AL, RP11-73B2.6, PABPC1P4, RP11-343C2.9, AC016582.2, FAM238A, KCNK4, ESRRAP2, IDSP1, AC055876.1, RP11-402G3.5, PRSS51, OR52H2P,
RP11-403F21.4, GS1-259H13.13, RP11-301M17.1, RP11-586K12.13, RPL23AP65, RP11-89K11.1, AC018804.6, XX-FW81066F1.2, SMURF2P1, TRGV2, TRGV3, PARP4P3, RP11-58C22.1, OR5AH1P, RP11-1223D19.2, CTXN2, AC007272.3, PKD1L3, AC131097.4, BEND3P1, PTCHD3P1, RPS4XP16, ZFP92, RP11-157L3.6, OR7E47P,
RP1-302G2.5, PFN1P4, ZNF705A, RP11-81A22.5, PHF24, EEF1DP2, RP11-119D9.4, RP5-875O13.6, PGAM2, SUGT1P1, ST7, AF011889.5, LA16C-306E5.2, RP11-84A14.6, SMIM10L2B, CEP164P1, ZNRF2P2, RP11-697N18.3, BTNL10P, RP11-134G8.6, XXBAC-BPG181B23.6, RP3-465N24.5, AC144568.4, AC005779.2, FAM90A2P,
SPDYE18, RP11-506K19.1, CYP2G1P, HCG27, OR6E1P, RP11-23J9.6, RP11-69H7.2, AC243587.1, HMGN2P5, CCDC196, UBE2L4, SKOR1, CCDC192, RP11-303G3.6, RP11-50E11.2, CTC-295J13.3, AC023908.1, LMO7DN, GOLGA8M, RP11-529H20.3, PSPC1P1, POM121L9P, HMGN2P38, CCL27, RP11-213G2.1,
SERGEF, RP11-472I20.5, RNASE3, GLUD1P2, GBGT1, RP11-643G16.4, RP11-12A20.13, RPL13AP25, SRP54-AS1, ZNF705EP, RP11-104G3.2, KRTAP5-2, RP11-266K4.1, GPR146, DEFB109B, RP13-33H18.1, OR5BK1P, GS1-114I9.3, FAM86HP, RP11-605P22.1, AC004381.8, RP11-262H14.11, AGAP13P, HNRNPA1P7, CYP4F25P,
ANKRD62P1, HMGN2P28, RP11-763B22.3, REP15, RNASE4, RP11-795F19.5, RP3-511B24.5, RP11-65N13.6, MBLAC1, TRIM26BP, MISFA, HCG22, NFATC3, RP11-727A23.8, RP11-108M9.5, RPS21P4, FAM86FP, AGAP10P, NRN1L, TBC1D26, RP11-244K5.6, ACOT6, RPL23AP53, PFN1P6, GCSHP3,
RP11-134E15.1, HMGN2P27, RP11-404P21.9, RFPL1, RP11-458D21.5, RP11-141C7.2, GLUD1P6, IGHE, WDR24, OPLAH, GLUD1P3, CR848007.2, RP11-464D20.2, SPAAR, THTPA, HSFY2, OR3A3, PGA5, NR2E3, UBE2L2, RP11-12A20.11, RP11-231C14.6, TEX12, MBL1P, ORAI3,
RP11-119F19.4, UBXN8, OGFOD2, OR51K1P, AC092835.2, TEX21P, KCNIP2, FIGNL2, SELENON, ANOS2P, RP11-98L12.2, RP11-903H12.5, HLA-DRB6, TDH, GPS2, AC010547.9, WDR81, PFN1P8, RP11-307N16.6, GPR79P, KDM8, PIK3R6, TSTD3P, KRT18P12, RP11-475I24.9,
ANG, C1QTNF9B, RP13-210D15.4, RP11-1221G12.2, RNASE2, RP11-848G14.2, TPTE2P3, VENTXP6, PPP1R2, ALX3, IGKJ2, PPP2R2D, BLID, RP11-100G15.10, CSNK2A3, GRIP2, RP11-141C7.5, RP11-96L14.7, RP4-777O23.3, RPS10P2, RPS3AP34, CATSPERZ, RP11-27I1.4, RP1-172H20.4, RP11-574K11.31

Transcription factor: ZNF710 (zinc finger protein 710)
